Organism: Danio rerio
Source: FishEnrichr library Phenotype GeneRIF Predicted zscore
Set type: genes predicted for the term from their co-expression with genes already linked to it

Genes (107):
notch3, mdka, mnx2b, cep131, ascl1b, gli2a, cdh2, ewsr1a, alcama, tbx2a, meis3, rpl22l1, dlc, en2a, nkx6-2, ccndx, cdkn1ca, arxa, rax, zeb1b, myf5, fabp1b.1, her2, mab21l1, tm4sf5,
irx4a, meis1b, rpl22, gbx2, sec31a, rps19, gsk3ba, lfng, fus, otpa, igf2bp1, her8a, otx2b, smyhc1, isl1a, dld, pdx1, cyp3a65, six6b, gamt, vsx1, ptch2, prdm12b, myo1b, hoxd4a,
ptmab, hmx1, epha4a, tmsb4x, fabp2, hoxc9a, otpb, greb1, hoxb8a, isl2a, meox1, hoxb4a, efemp2a, sox21a, evx2, nes, bhlha15, rpl36, ripply1, pax6a, pax2a, col18a1a, col4a5, six3b, gatm,
slc34a2a, fezf2, lhx5, dbx1b, nr2f2, sp9, ascl1a, tfap2a, tnnt2c, tox, naca, pou3f2b, pitx3, col4a6, cyp26c1, neurog1, tnnt3a, vsx2, dla, egfl6, bhlhe22, olig4, nr2e1, zbtb16a, gar1,
chrnd, cd36, nr2f1a, mnx1, st3gal7, nkx6-1, cav3

Gene set: pancreatic epsilon cell
